RP11-603J24.14
Homo sapiens, miEAA, NPInter mature

microRNAs (2):
- hsa-miR-494-3p
- hsa-miR-520f-3p
